# Zfp568

Organism: Mus musculus
Source: miEAA, miRTarBase mature

microRNAs (16):
- mmu-miR-105
- mmu-miR-129-1-3p
- mmu-miR-129-2-3p
- mmu-miR-129-5p
- mmu-miR-150-5p
- mmu-miR-181a-5p
- mmu-miR-291a-3p
- mmu-miR-294-3p
- mmu-miR-295-3p
- mmu-miR-302a-3p
- mmu-miR-302b-3p
- mmu-miR-302d-3p
- mmu-miR-3108-5p
- mmu-miR-335-3p
- mmu-miR-5125
- mmu-miR-5127
